# bipolar budding pattern: decreased rate

Organism: Saccharomyces cerevisiae S288C
Source: Saccharomyces Genome Database phenotype annotations

Localization of the emerging bud at the cell pole opposite the previous bud site.

Genes whose perturbation gives this phenotype (2):
- PAN1 (actin cytoskeleton-regulatory complex protein PAN1): conditional, homozygous diploid PMID:8756649
- PEF1 (Pef1p): null, homozygous diploid, ~ 10% proximal unipolar budding pattern PMID:17640275
